LS-411N (part 2 of 2)
Homo sapiens, Harmonizome dataset COSMIC Cell Line Gene Mutation Profiles

disease: colorectal carcinoma (Cell Line Ontology, CLO_0007406)

Set type: cell line
Association: gene-cell line associations by mutation of gene in cell line
Measurement: gene mutation by data aggregation

Genes, continued:
MRPS31, MRPS35, MRPS7, MSH2, MSH4, MSL3, MSRB3, MSS51, MSX2, MT4, MTA1, MTA2, MTCL1, MTERF3, MTF2, MTFP1, MTHFD1L, MTHFR, MTMR11, MTMR3, MTMR7, MTMR8, MTOR, MTPAP, MTR,
MTREX, MTRR, MTSS1, MTUS1, MTUS2, MTX2, MUC1, MUC12, MUC13, MUC16, MUC17, MUC19, MUC2, MUC21, MUC3A, MUC3B, MUC4, MUC5AC, MUC5B, MUCL3, MUTYH, MVB12A, MX2, MXRA5, MYBBP1A,
MYBL1, MYCBP2, MYCN, MYH1, MYH10, MYH11, MYH13, MYH14, MYH15, MYH3, MYH4, MYH6, MYH7, MYH7B, MYH8, MYH9, MYL10, MYL11, MYL3, MYLK, MYLK3, MYO10, MYO15A, MYO18A, MYO18B,
MYO1D, MYO3A, MYO3B, MYO5A, MYO7A, MYO9A, MYO9B, MYOC, MYOCD, MYOM2, MYOM3, MYORG, MYOZ1, MYPN, MYRIP, MYT1, MYT1L, NAA10, NAA30, NAA38, NAA50, NAA60, NAAA, NAALAD2, NAALADL1,
NAALADL2, NACA, NAIP, NALCN, NALF1, NANOG, NANS, NAPEPLD, NARS2, NASP, NAV1, NAV3, NAXD, NBAS, NBEA, NBEAL1, NBEAL2, NBN, NCAN, NCAPD3, NCEH1, NCF2, NCK2, NCKAP1, NCKAP1L,
NCKAP5, NCKAP5L, NCOA1, NCOA4, NCOA6, NCOA7, NCOR2, NCSTN, NDC1, NDEL1, NDRG1, NDRG4, NDUFA13, NDUFB9, NDUFS1, NDUFS4, NEB, NEDD9, NEFL, NEIL1, NEK1, NEK3, NEK4, NEK6, NEK7,
NEK8, NEK9, NELFCD, NELL1, NELL2, NEMF, NEO1, NES, NEU1, NEURL4, NEUROD1, NFASC, NFAT5, NFIA, NFIC, NFKB1, NFKBID, NFKBIZ, NFRKB, NFX1, NFYA, NGLY1, NHERF1, NHERF4, NHLRC1,
NHSL1, NIBAN2, NID1, NID2, NIFK, NIN, NINL, NIPA1, NIPBL, NIPSNAP3B, NISCH, NIT2, NKTR, NKX2-8, NKX3-2, NLGN2, NLRC3, NLRC5, NLRP1, NLRP11, NLRP12, NLRP13, NLRP3, NLRP5, NLRP6,
NLRP9, NLRX1, NMD3, NME8, NMNAT1, NMT2, NMUR1, NNT, NOAZFP, NOC3L, NOD2, NOG, NOL10, NOL8, NOL9, NOLC1, NOMO1, NOMO3, NOP14, NOS1AP, NOS2, NOS3, NOTCH1, NOTCH2, NOTCH2NLA,
NOTCH3, NOTCH4, NOX3, NPAS3, NPAT, NPC1, NPC1L1, NPEPPS, NPHP3, NPR3, NPTN, NPY4R, NR1D1, NR1D2, NR1H4, NR1I3, NR2C1, NR2C2, NR3C1, NR3C2, NR4A1, NRAP, NRBP1, NRDC, NRG3,
NRL, NRP2, NRROS, NRXN1, NRXN2, NSD1, NSD2, NSDHL, NSMAF, NSMCE1, NSUN7, NT5C1B, NT5C2, NT5DC1, NT5DC3, NTAN1, NTM, NTN3, NTNG1, NTRK1, NTRK2, NTRK3, NUAK1, NUDT1, NUDT13,
NUDT4, NUDT5, NUDT7, NUF2, NUP133, NUP155, NUP188, NUP205, NUP210L, NUP214, NUP50, NUP93, NUTM2D, NWD2, NXF5, NXPE3, NXPE4, NXPH1, NYAP2, NYNRIN, NYX, OAS1, OAS2, OAZ3, OBSCN,
OBSL1, OCA2, OCM2, OCRL, ODAD1, OFCC1, OGA, OGDHL, OGT, OLR1, OPLAH, OPRD1, OPRPN, OPTN, OR10A2, OR10C1, OR10J1, OR10J3, OR10S1, OR10Z1, OR11G2, OR11L1, OR12D3, OR14A16, OR14C36,
OR14K1, OR1F1, OR1I1, OR1N1, OR1S1, OR2A42, OR2AJ1, OR2C3, OR2G2, OR2G6, OR2H2, OR2J2, OR2M2, OR2M5, OR2M7, OR2S2, OR2T34, OR4A15, OR4A47, OR4D2, OR4F15, OR4K15, OR4K5, OR4L1, OR4S1,
OR4X1, OR51B4, OR51B5, OR51B6, OR51E1, OR51E2, OR51G2, OR51H1, OR51Q1, OR52A4P, OR52I2, OR52J3, OR52M1, OR52N1, OR52W1, OR56A4, OR5AC2, OR5D18, OR5H1, OR5H14, OR5H15, OR5M3, OR5M8, OR5M9, OR5P3,
OR6C2, OR6C74, OR6C75, OR6F1, OR6K3, OR6M1, OR6S1, OR6Y1, OR7A10, OR7A2P, OR7G1, OR8H2, OR8H3, OR8U1, OR9A4, OR9G1, OR9G4, OR9Q1, OR9Q2, ORC3, ORC4, ORC5, ORC6, OS9, OSBPL11,
OSBPL3, OSBPL6, OSBPL7, OSGEP, OSGEPL1, OSGIN2, OSTC, OTOF, OTOG, OTOGL, OTOL1, OTOP1, OTUD3, OTUD4P1, OTX1, OVCH1, OXCT2, OXNAD1, OXR1, OXSM, P2RX2, P2RX7, P2RY1, P2RY11, P2RY13,
P2RY14, P3H1, P4HA1, P4HB, PABPC1L, PABPC3, PABPC4, PACS1, PACSIN2, PADI3, PAF1, PAFAH2, PAG1, PAH, PAICS, PAK1, PAK3, PAK4, PALB2, PALD1, PANK2, PANK4, PAOX, PAPLN, PAPPA2,
PAQR7, PAQR8, PARD3, PARD3B, PARP1, PARP10, PARP12, PARP6, PAX2, PAX8, PAXIP1, PBXIP1, PC, PCBP2, PCCA, PCCB, PCDH1, PCDH10, PCDH11X, PCDH12, PCDH15, PCDH17, PCDH20, PCDH8, PCDHA1,
PCDHA12, PCDHA13, PCDHA4, PCDHA5, PCDHA6, PCDHA7, PCDHA9, PCDHB10, PCDHB11, PCDHB12, PCDHB13, PCDHB14, PCDHB15, PCDHB18P, PCDHB2, PCDHB7, PCDHB8, PCDHG@, PCDHGA1, PCDHGA11, PCDHGA12, PCDHGA2, PCDHGA3, PCDHGA5, PCDHGA6,
PCDHGA7, PCDHGA8, PCDHGA9, PCDHGB1, PCDHGB2, PCDHGB3, PCDHGB4, PCDHGB6, PCDHGB7, PCDHGC3, PCDHGC5, PCED1A, PCK2, PCLO, PCNA, PCNT, PCNX1, PCNX2, PCNX4, PCOLCE, PCOLCE2, PCSK1, PCSK5, PCSK6, PCYOX1,
PDAP1, PDCD2L, PDCD6IP, PDE11A, PDE2A, PDE3A, PDE4DIP, PDE6C, PDE7A, PDE7B, PDE9A, PDGFC, PDIA5, PDK4, PDLIM5, PDP1, PDPR, PDS5A, PDZD2, PDZD7, PDZD8, PDZRN3, PDZRN4, PEAK1, PEAR1,
PECR, PEG3, PER1, PES1, PEX1, PEX12, PEX5, PEX5L, PFAS, PFKFB4, PFKL, PFKP, PGBD3, PGLYRP2, PGLYRP3, PGM2, PGM5, PGR, PHACTR3, PHC1, PHC3, PHEX, PHF14, PHF19, PHF20,
PHF20L1, PHF21A, PHF24, PHF3, PHGDH, PHIP, PHKA2, PHKB, PHKG1, PHLDB2, PHLPP2, PHYHIPL, PI15, PI16, PI4KA, PIAS3, PIEZO1, PIEZO2, PIF1, PIGC, PIGP, PIGQ, PIGW, PIGX, PIGZ,
PIK3AP1, PIK3C2G, PIK3CG, PIKFYVE, PILRB, PIN4, PIP4P2, PIP5K1C, PIR, PITPNM1, PITPNM2, PITPNM3, PIWIL1, PIWIL4, PKD1, PKD1L1, PKD1L3, PKD2L1, PKDREJ, PKHD1, PKHD1L1, PKM, PKN3, PKP2, PKP3,
PLA2G15, PLA2G3, PLA2G4A, PLA2G4C, PLA2G4D, PLA2G7, PLA2R1, PLAC1, PLB1, PLBD1, PLCB1, PLCB2, PLCB4, PLCG2, PLCL2, PLCXD2, PLCZ1, PLD2, PLEC, PLEKHA3, PLEKHA5, PLEKHA6, PLEKHA7, PLEKHA8, PLEKHA8P1,
PLEKHG4, PLEKHG4B, PLEKHG5, PLEKHG6, PLEKHH1, PLEKHH2, PLK1, PLK4, PLOD3, PLPBP, PLPP3, PLSCR2, PLXDC1, PLXNA1, PLXNA2, PLXNA4, PLXNB1, PLXNB3, PLXNC1, PM20D2, PMFBP1, PML, PMS1, PNMA1, PNMA2,
PNMA3, PNMA5, PNMA8B, PNPLA6, PNPLA7, PNPT1, POC1B, PODXL, POGK, POGLUT2, POLA1, POLD1, POLE2, POLG2, POLK, POLM, POLN, POLQ, POLR1E, POLR1G, POLR2A, POLR2B, POLR2C, POLR3A, POLR3B,
POLR3C, POLR3G, POLR3H, POM121L2, POM121L4P, POMT1, POMT2, POMZP3, PON3, POR, POTEC, POTEE, POTEG, POU4F1, POU4F3, POU5F1, POU6F2, PPAN-P2RY11, PPARGC1B, PPDPF, PPEF2, PPFIA1, PPFIA2, PPFIBP1, PPFIBP2,
PPIP5K2, PPM1D, PPME1, PPP1R12A, PPP1R12B, PPP1R12C, PPP1R13B, PPP1R16B, PPP1R18, PPP1R1C, PPP1R26, PPP1R3A, PPP1R9A, PPP2R1B, PPP3CA, PPP6R1, PPRC1, PPWD1, PRAG1, PRAME, PRAMEF12, PRB1, PRB2, PRDM1, PRDM11,
PRDM14, PRDM9, PREX1, PREX2, PRG4, PRICKLE2, PRKAA1, PRKACA, PRKACB, PRKAG3, PRKCA, PRKCB, PRKCD, PRKCH, PRKCQ, PRKD1, PRKD3, PRKDC, PRLHR, PRLR, PRMT7, PRMT8, PRMT9, PROM1, PROM2,
PROS1, PROX1, PRPF19, PRPF3, PRPF39, PRPF40B, PRPF6, PRPF8, PRR12, PRR14L, PRR23A, PRRC1, PRRC2B, PRRT3, PRSS16, PRSS22, PRSS36, PRSS45P, PRSS54, PRSS55, PRSS58, PRTG, PRUNE2, PSD3, PSEN2,
PSIP1, PSMC3, PSMD1, PSMD12, PSMD13, PSMF1, PSPH, PSRC1, PSTK, PTCH1, PTCH2, PTCHD3, PTEN, PTGDR, PTGER4, PTGFRN, PTK2, PTK7, PTPN12, PTPN13, PTPN14, PTPN21, PTPN9, PTPRB, PTPRC,
PTPRD, PTPRE, PTPRF, PTPRG, PTPRK, PTPRM, PTPRN2, PTPRQ, PTPRU, PTPRZ1, PUF60, PUM1, PUM3, PUS1, PUS3, PVR, PVRIG, PWWP2A, PXDN, PXDNL, PYCR1, PYHIN1, QARS, QDPR, QRICH2,
QRSL1, R3HDM1, RAB11FIP2, RAB11FIP3, RAB11FIP5, RAB20, RAB23, RAB29, RAB3GAP1, RAB43, RAB6C, RAB7A, RAB8A, RABEP1, RABGAP1, RABGAP1L, RABGEF1, RABGGTB, RABL3, RABL6, RAD21, RAD50, RAD51, RAD51AP1, RAD51AP2,
RAD51B, RAD54L, RAET1L, RAG1, RAI1, RAI14, RALGAPA1, RALGAPA2, RALGAPB, RALGDS, RALGPS1, RANBP2, RANBP3, RAP1GAP, RAPGEF2, RAPGEF4, RAPGEF6, RAPGEFL1, RAPH1, RARA, RARB, RARG, RASA3, RASAL1, RASAL3,
RASGEF1A, RASGEF1B, RASGRF1, RASGRF2, RASL10B, RASL11A, RASSF5, RBAK, RBBP6, RBCK1, RBFOX1, RBL1, RBL2, RBM10, RBM15B, RBM17, RBM20, RBM23, RBM26, RBM3, RBM43, RBM44, RBM46, RBM5, RBMS3,
RBMX, RBMX2, RBMXL3, RBP1, RBPJ, RBPJL, RC3H1, RC3H2, RCBTB1, RCBTB2, RCN1, RECQL, REG1B, RELA, RELCH, RELL2, RELN, REPS1, REPS2, RERGL, RET, RETREG3, REV3L, RFTN1, RFTN2,
RFWD3, RFX2, RGL1, RGL3, RGPD2, RGPD3, RGR, RGS20, RGS22, RGS8, RHOBTB1, RHOH, RHOT1, RHOXF2, RHPN2, RIC1, RIC3, RIDA, RIF1, RIMS1, RIMS2, RING1, RIPK2, RIPK4, RIPOR2,
RLF, RMDN2, RMI1, RNASE3, RNASEH1, RNASEL, RND1, RNF103, RNF111, RNF113B, RNF123, RNF130, RNF139, RNF144A, RNF149, RNF169, RNF17, RNF20, RNF213, RNF215, RNF216, RNF4, RNF40, RNF43, RNF5,
RNF6, RNMT, RO60, ROBO2, ROBO3, ROBO4, ROPN1B, ROR2, RORB, ROS1, RP1, RP1L1, RPA1, RPAP1, RPE65, RPF2, RPGR, RPH3A, RPH3AL, RPL10L, RPL22, RPL29P12, RPL35A, RPL3L, RPN2,
RPP30, RPP38, RPP40, RPS12, RPS6KA2, RPS6KA5, RPS6KC1, RPTOR, RRAD, RRP7A, RSAD1, RSBN1, RSBN1L, RSPH10B, RSPH3, RSPH4A, RSPH9, RSPRY1, RSRC2, RSU1, RTEL1, RTF1, RTF2, RTN4IP1, RTN4R,
RTN4RL1, RTP1, RTP2, RTP4, RTTN, RUNX3, RUSC2, RUVBL1, RXFP3, RXRB, RXYLT1, RYK, RYR1, RYR2, RYR3, S1PR2, SACM1L, SACS, SAFB, SAG, SALL1, SAMD14, SAMD3, SAMD9, SAMM50,
SAP130, SAP30L, SART1, SART3, SASH1, SATB1, SATL1, SAXO2, SBDS, SBF1, SBF2, SBNO1, SBNO2, SCAF1, SCAF11, SCAF4, SCARA5, SCARF1, SCFD1, SCHIP1, SCLT1, SCN10A, SCN2A, SCN3A, SCN5A,
SCN8A, SCNN1B, SCO2, SCRN1, SCRN3, SCUBE3, SCYL1, SCYL2, SDAD1, SDHA, SDK1, SDS, SEC13, SEC14L4, SEC16A, SEC16B, SEC23B, SEC23IP, SEC24A, SEC24B, SEC24C, SEC31A, SEL1L3, SELE, SELENON,
SELL, SELPLG, SEMA3C, SEMA3E, SEMA4A, SEMA4C, SEMA4D, SEMA5A, SEMA5B, SEMA6A, SEMA6D, SENP2, SENP6, SENP7, SEPHS1, SEPTIN12, SEPTIN5, SEPTIN6, SEPTIN8, SEPTIN9, SERAC1, SERBP1, SERF2, SERGEF, SERINC2,
SERINC3, SERPINA11, SERPINA12, SERPING1, SERPINI1, SETBP1, SETD1A, SETD7, SETDB1, SETDB2, SETX, SEZ6, SF1, SF3A1, SF3B1, SF3B3, SFMBT2, SFRP4, SFTPA2, SFTPD, SFXN5, SGCE, SGCZ, SGMS2, SGPP2,
SGSM3, SGTA, SH2B1, SH2D3A, SH2D3C, SH2D4B, SH3BGRL3, SH3BP2, SH3D19, SH3GL1, SH3GL2, SH3GL3, SH3PXD2A, SH3PXD2B, SH3RF1, SH3RF2, SH3RF3, SH3TC2, SHISA6, SHLD2, SHMT2, SHOC2, SHPRH, SHROOM2, SHROOM3,
SHROOM4, SHTN1, SI, SIAE, SIDT1, SIGLEC1, SIGLEC10, SIGLEC11, SIGLEC12, SIGLEC5, SIGLEC6, SIGLEC7, SIGLEC8, SIK3, SIM1, SIPA1L1, SIRT4, SIX1, SIX5, SKAP1, SKAP2, SKIC2, SKIC3, SLAMF7, SLC10A2,
SLC12A2, SLC12A5, SLC12A7, SLC13A1, SLC13A2, SLC13A4, SLC13A5, SLC15A1, SLC15A2, SLC15A4, SLC15A5, SLC16A12, SLC16A5, SLC16A7, SLC17A7, SLC17A8, SLC17A9, SLC18A2, SLC18A3, SLC19A2, SLC19A3, SLC1A3, SLC1A5, SLC22A1, SLC22A2,
SLC22A23, SLC22A3, SLC22A5, SLC22A9, SLC23A2, SLC23A3, SLC24A1, SLC24A3, SLC24A5, SLC25A18, SLC25A2, SLC25A21, SLC25A33, SLC25A35, SLC25A36, SLC25A37, SLC25A39, SLC26A3, SLC26A5, SLC26A6, SLC26A7, SLC27A2, SLC29A3, SLC2A6, SLC2A9,
SLC30A10, SLC30A3, SLC30A7, SLC30A8, SLC32A1, SLC34A1, SLC35B3, SLC35D2, SLC35F2, SLC35F4, SLC36A1, SLC36A2, SLC38A10, SLC38A12, SLC38A4, SLC38A6, SLC39A10, SLC39A4, SLC3A1, SLC40A1, SLC41A2, SLC43A3, SLC44A1, SLC44A2, SLC44A3,
SLC44A4, SLC45A1, SLC45A3, SLC45A4, SLC46A2, SLC47A1, SLC49A4, SLC4A1, SLC4A11, SLC4A3, SLC4A4, SLC4A5, SLC5A2, SLC5A5, SLC5A8, SLC60A2, SLC68A1, SLC6A1, SLC6A12, SLC6A14, SLC6A15, SLC6A18, SLC6A2, SLC6A4, SLC75A1,
SLC7A1, SLC8B1, SLC9A9, SLC9B1, SLC9C1, SLC9D1, SLCO1B3, SLCO2A1, SLCO2B1, SLCO5A1, SLF2, SLIT1, SLIT3, SLITRK2, SLITRK4, SLX4, SMAD1, SMAD5, SMAD9, SMAP1, SMARCA1, SMARCA2, SMARCAL1, SMARCC1, SMARCC2,
SMC1B, SMC4, SMC5, SMCR8, SMG1, SMG8, SMNDC1, SMO, SMOX, SMPD1, SMPD2, SMPD4, SMPDL3A, SMPDL3B, SMPX, SMUG1, SMYD5, SNAPC1, SNAPC4, SNCAIP, SNPH, SNRNP200, SNRPA, SNRPB, SNTB1,
SNTB2, SNTG1, SNTN, SNX13, SNX14, SNX18, SNX24, SNX29, SNX29P1, SNX29P2, SNX4, SNX5, SOAT1, SOAT2, SOBP, SOCS3, SOCS7, SOHLH2, SON, SORBS2, SORBS3, SORCS1, SORCS3, SORL1, SOX10,
SOX2, SOX5, SOX6, SOX7, SPACA7, SPAG1, SPAG16, SPAG17, SPARC, SPART, SPAST, SPATA12, SPATA13, SPATA3, SPATA31D1, SPATA31D4, SPATA31F1, SPATA6, SPATA6L, SPATS1, SPC25, SPDL1, SPECC1, SPEF2, SPEG,
SPG11, SPG7, SPHKAP, SPIDR, SPINK13, SPINK5, SPINK8, SPMIP8, SPNS2, SPNS3, SPOCK1, SPOCK3, SPON1, SPRY4, SPSB3, SPTA1, SPTAN1, SPTB, SPTBN4, SPTBN5, SRC, SREK1, SREK1IP1, SRGAP1, SRGAP3,
SRI, SRP72, SRPK1, SRPRA, SRPX, SRRT, SRSF11, SRSF5, SSPN, ST3GAL1, ST3GAL2, ST3GAL3, ST3GAL5, ST6GAL2, ST6GALNAC2, ST6GALNAC5, STAB1, STAB2, STAC3, STAG1, STAG2, STAG3, STAMBPL1, STARD13, STARD9,
STAT1, STAT3, STAT4, STAT5B, STC2, STEAP1B, STEAP2, STEAP3, STEAP4, STIL, STING1, STK10, STK11IP, STK17A, STK17B, STK31, STK33, STK36, STK4, STK40, STMN1, STON2, STOX2, STRA6, STRADA,
STRIP1, STRIP2, STRN, STT3B, STX2, STXBP1, STXBP4, STXBP5L, SUCLG2, SUGP1, SUGT1, SULF2, SULT4A1, SUMF1, SUN1, SUPV3L1, SUSD2, SUSD4, SV2B, SV2C, SVIL, SYBU, SYCE1, SYCP1, SYCP3,
SYDE2, SYN2, SYN3, SYNC, SYNE1, SYNE2, SYNE3, SYNGR4, SYNJ2, SYNM, SYNPO2L, SYP, SYPL2, SYT1, SYT10, SYT12, SYT13, SYT14, SYT15, SYT16, SYTL2, SYTL5, SZT2, TAAR8, TACC2,
TACC3, TACR1, TACR2, TAF1, TAF1A, TAF1C, TAF1L, TAF2, TAF5L, TAF7, TAF9, TAGLN3, TANC1, TANC2, TANGO2, TANGO6, TARDBP, TARS1, TARS3, TAS1R2, TAS2R10, TAS2R16, TAS2R19, TAS2R30, TAS2R4,
TAS2R50, TAS2R7, TBATA, TBC1D14, TBC1D15, TBC1D20, TBC1D24, TBC1D29P, TBC1D3, TBC1D31, TBC1D4, TBC1D5, TBC1D9B, TBCCD1, TBCD, TBCE, TBL1XR1, TBX15, TBX19, TBX20, TBX5, TBX6, TBXT, TCAF2, TCERG1,
TCF20, TCF3, TCHH, TCHP, TCIRG1, TCN1, TCOF1, TDRD3, TDRD6, TDRD7, TDRD9, TDRKH, TEAD1, TECPR1, TECPR2, TECTA, TEK, TEKT5, TENM1, TENM2, TENM4, TENT2, TENT4A, TENT5C, TEP1,
TERF2IP, TERT, TES, TESC, TESK1, TET1, TET2, TEX10, TEX13A, TEX14, TEX15, TEX35, TFAP2D, TFB1M, TFDP1, TG, TGFBI, TGFBRAP1, TGM2, TGM3, TGM4, TGM5, TGM6, TGM7, THAP1,
THAP6, THAP8, THBD, THBS1, THBS3, THBS4, THEM5, THG1L, THOC5, THRB, THSD7A, THSD7B, TIAL1, TIAM1, TIAM2, TIGD2, TIMD4, TIMM44, TIMM50, TINAGL1, TIPE3, TIPIN, TJAP1, TJP1, TJP2,
TJP3, TK2, TLCD3A, TLE3, TLE4, TLK1, TLL2, TLN1, TLN2, TM2D1, TM9SF2, TMC1, TMC3, TMC4, TMC5, TMCC3, TMCO1, TMEM100, TMEM107, TMEM131L, TMEM132A, TMEM132B, TMEM132D, TMEM144, TMEM168,
TMEM182, TMEM200A, TMEM200C, TMEM212, TMEM214, TMEM237, TMEM25, TMEM255B, TMEM31, TMEM37, TMEM41B, TMEM43, TMEM59, TMEM61, TMEM63A, TMEM71, TMEM79, TMEM80, TMF1, TMOD1, TMOD4, TMPO, TMPRSS2, TMPRSS6, TMPRSS7,
TMTC2, TMTC3, TMTC4, TMX2, TNC, TNFAIP2, TNFRSF10A, TNFRSF25, TNFSF13, TNK2, TNKS, TNKS2, TNN, TNNT2, TNPO3, TNR, TNRC6A, TNRC6B, TNRC6C, TNS1, TNS2, TNS3, TNS4, TNXB, TOGARAM1,
TOGARAM2, TOM1L1, TOM1L2, TOMM40L, TONSL, TOP1MT, TOP2B, TOPORS, TOR1AIP2, TOX, TOX4, TP53, TP53BP1, TP53BP2, TP63, TPK1, TPM2, TPP1, TPP2, TPSAB1, TPX2, TRA2A, TRA2B, TRAF3, TRAFD1,
TRAK1, TRAK2, TRAM1L1, TRAPPC10, TRAPPC9, TRDMT1, TRDN, TRHR, TRIB2, TRIM10, TRIM17, TRIM23, TRIM24, TRIM29, TRIM32, TRIM33, TRIM41, TRIM44, TRIM54, TRIM60, TRIM64B, TRIM66, TRIM67, TRIM7, TRIM8,
TRIO, TRIP11, TRIP12, TRIP4, TRMT9B, TRNT1, TRPC1, TRPC3, TRPC4, TRPC7, TRPM2, TRPM3, TRPM6, TRPM7, TRPM8, TRPS1, TRPV1, TRPV2, TRPV3, TRPV4, TRPV5, TRRAP, TRUB1, TSC2, TSGA13,
TSHZ1, TSHZ2, TSHZ3, TSLIG3A, TSNAXIP1, TSPAN10, TSPAN13, TSPAN14, TSPAN9, TSPEAR, TSPOAP1, TSPYL4, TSSC4, TSSK3, TSTD2, TTC14, TTC17, TTC21B, TTC23, TTC27, TTC28, TTC3, TTC39A, TTI1, TTL,
TTLL12, TTLL13, TTLL3, TTLL4, TTLL7, TTLL8, TTN, TTYH1, TUBA1B, TUBA3D, TUBB1, TUBB6, TUBB7P, TUBB8, TUBGCP6, TULP4, TUSC3, TUT1, TUT4, TXK, TXNDC12, TXNDC16, TXNDC2, TYK2, TYRO3,
TYW1, U2SURP, UBA5, UBA6, UBAC2, UBAP2, UBASH3A, UBC, UBE2E1, UBE2SP2, UBE3A, UBE3B, UBE4A, UBN2, UBQLN1, UBQLN2, UBR3, UBR4, UBR5, UBTD2, UBXN2A, UBXN6, UBXN7, UCP2, UEVLD,
UGGT2, UGT2B10, UGT2B11, UGT2B15, UGT2B28, UGT3A1, UIMC1, UMODL1, UNC13B, UNC13C, UNC5A, UNC5C, UNC5D, UNC80, UNCX, UPF1, UPRT, UQCRH, URB1, URB2, URGCP, USF1, USF3, USH2A, USP10,
USP13, USP16, USP18, USP19, USP24, USP26, USP28, USP29, USP32, USP33, USP34, USP35, USP36, USP37, USP40, USP42, USP43, USP5, USP51, USP53, USP54, USP9X, USPL1, UTP15, UTP20,
UTP25, UTP6, UTRN, UVRAG, VAMP1, VAMP8, VASH2, VASN, VAV1, VAV2, VCAM1, VCAN, VDAC3, VEGFB, VEPH1, VGLL2, VIL1, VILL, VIT, VMA22, VN2R1P, VNN1, VPS13A, VPS13B, VPS13C,
VPS13D, VPS16, VPS18, VPS35, VPS39, VPS41, VPS45, VPS52, VPS54, VRK2, VSIG1, VSIG10, VSIG8, VSTM1, VSTM2B, VSTM4, VTN, VWA2, VWA3B, VWA5A, VWA5B1, VWA5B2, VWC2, VWCE, VWDE,
VWF, WAPL, WARS2, WASH4P, WASHC2A, WASHC5, WASL, WBP1, WDFY3, WDFY4, WDR11, WDR12, WDR17, WDR19, WDR3, WDR33, WDR5, WDR62, WDR87, WDR90, WDR91, WDR97, WEE2, WFDC12, WHAMM,
WHRN, WIPF1, WIPI2, WLS, WNK1, WNK2, WNT10A, WNT11, WNT2, WNT6, WNT7A, WNT8A, WNT8B, WRN, WSCD2, WTIP, WWC1, WWOX, XBP1, XG, XIRP1, XIRP2, XKR3, XKR5, XKR6,
XKR7, XPC, XPNPEP1, XPNPEP2, XPR1, XRCC1, XRCC2, XRRA1, XYLB, XYLT2, YAE1, YBX3, YIPF2, YIPF4, YIPF7, YME1L1, YPEL3, YTHDC1, YTHDF1, YTHDF3, ZAR1, ZBED4, ZBTB11, ZBTB12, ZBTB20,
ZBTB24, ZBTB3, ZBTB35, ZBTB37, ZBTB38, ZBTB39, ZBTB8B, ZC2HC1B, ZC3H12A, ZC3H12B, ZC3H13, ZC3H14, ZC3H3, ZC3H4, ZC3H6, ZC3H7A, ZC3HAV1, ZCCHC4, ZCCHC8, ZCWPW2, ZDBF2, ZDHHC11, ZDHHC11B, ZDHHC14, ZDHHC8,
ZEB1, ZEB2, ZFAND1, ZFAND5, ZFC3H1, ZFHX2, ZFHX3, ZFHX4, ZFP1, ZFP36L1, ZFP37, ZFP90, ZFP91, ZFP91-CNTF, ZFPM2, ZFR, ZFTRAF1, ZFYVE16, ZFYVE28, ZFYVE9, ZHX2, ZHX3, ZIM2, ZIM3, ZKSCAN4,
ZKSCAN5, ZKSCAN7, ZMAT3, ZMIZ1, ZMYM2, ZMYM4, ZMYND12, ZMYND8, ZNF117, ZNF12, ZNF124, ZNF132, ZNF133, ZNF134, ZNF14, ZNF140, ZNF141, ZNF142, ZNF160, ZNF169, ZNF180, ZNF181, ZNF20, ZNF200, ZNF202,
ZNF205, ZNF212, ZNF223, ZNF224, ZNF23, ZNF230, ZNF234, ZNF235, ZNF251, ZNF253, ZNF257, ZNF263, ZNF268, ZNF276, ZNF28, ZNF280A, ZNF280B, ZNF280D, ZNF292, ZNF3, ZNF304, ZNF318, ZNF322P1, ZNF335, ZNF346,
ZNF350, ZNF354A, ZNF354B, ZNF354C, ZNF365, ZNF37A, ZNF385B, ZNF394, ZNF398, ZNF408, ZNF415, ZNF420, ZNF423, ZNF43, ZNF432, ZNF439, ZNF440, ZNF445, ZNF449, ZNF45, ZNF462, ZNF468, ZNF484, ZNF486, ZNF487,
ZNF492, ZNF493, ZNF496, ZNF513, ZNF517, ZNF518A, ZNF518B, ZNF527, ZNF529, ZNF534, ZNF536, ZNF541, ZNF547, ZNF548, ZNF551, ZNF556, ZNF557, ZNF560, ZNF563, ZNF567, ZNF584, ZNF585A, ZNF596, ZNF598, ZNF600,
ZNF608, ZNF609, ZNF611, ZNF613, ZNF615, ZNF618, ZNF624, ZNF626, ZNF630, ZNF638, ZNF641, ZNF644, ZNF646, ZNF652, ZNF662, ZNF671, ZNF675, ZNF680, ZNF681, ZNF7, ZNF70, ZNF700, ZNF701, ZNF705A, ZNF708,
ZNF709, ZNF71, ZNF713, ZNF749, ZNF765, ZNF77, ZNF777, ZNF783, ZNF786, ZNF791, ZNF80, ZNF804A, ZNF804B, ZNF808, ZNF830, ZNF831, ZNF835, ZNF839, ZNF841, ZNF852, ZNF878, ZNF90, ZNF91, ZNF98, ZNFX1,
ZNG1A, ZNRF3, ZPBP, ZRANB3, ZRSR2, ZSCAN12, ZSCAN21, ZSCAN5A, ZSCAN5B, ZSCAN9, ZSWIM2, ZSWIM6, ZSWIM8, ZW10, ZWINT, ZYG11A, ZYG11B, ZYX, ZZEF1, ZZZ3
